SERPINA1 messenger RNA (SERPINA1 mRNA)
Therapeutic Target Database, clinical trial target

Gene: SERPINA1
Synonyms: Alpha-1 protease inhibitor; Alpha-1-antiproteinase; Serpin A1
Class: mRNA target
Function: Inhibitor of serine proteases. Its primary target is elastase, but it also has a moderate affinity for plasmin and thrombin. Irreversibly inhibits trypsin, chymotrypsin and plasminogen activator. The aberrant form inhibits insulin-induced NO synthesis in platelets, decreases coagulation time and has proteolytic activity against insulin and plasmin.

Drugs by highest clinical status
Phase 3: Fazirsiran
Phase 2: Belcesiran; ARO-AAT
